# malate dehydrogenase activity (GO:0016615)

Organism: Mus musculus
Source: miEAA, GO Annotations indirect mature

microRNAs (2):
- mmu-miR-743a-3p
- mmu-miR-24-3p
